# FOXD4L3 (forkhead box D4 like 3)

Organism: Homo sapiens
Source: ChEA3 tissue library, osteoblast
Content: genes co-expressed with the factor in samples of this tissue

Co-expressed genes (300):
RP11-529A4.12 TRPC6P1 NPAP1P6 RP11-321E2.6 KRTAP13-3 KRT18P6 RP5-875O13.6 KIR3DL1 GARIN3 AC016908.1 ADIPOR1P2 ANKRD26P3 CRYGEP CTC-344H19.6 CTC-394G3.2 CTD-2026D23.1 HNRNPH3P1 MTND6P25 OR1D2 OR2AJ1 OR4F14P OR5D13 OR7A11P OR7E85P OR7H1P
OR8B12 RP11-197P3.1 RP11-307N16.7 RP11-758H6.1 RP11-796L2.1 RP4-775D17.1 SDHDP1 VN1R96P XXBAC-BPG118E17.10 DRD3 SLC25A51P1 TGIF1P1 KRT8P48 HTR1E RP11-15E1.6 FAM166AP9 FAM181A OR11G1P RP4-552O12.1 CXorf49 CXorf49B OR2T7 OR6V1 DUX4L34 RP11-692E14.1
PEX11A RAX AADACL4 MYLKP1 VN1R7P KIR2DL3 ENPP7 CHD3 CPT1C PRSS59P ELF3 OR4N1P PRAMEF11 RETNLB RPL36P2 FLYWCH1P1 RP11-738O11.13 CXCR1 UCN3 CACNA1A AGXT2 FCRL4 RP11-807H22.6 PFN3 CTB-23I7.3
MUC12 RPL23AP27 PRKG2 KRTAP4-6 AC008132.13 CFC1 DOC2A RP11-1348G14.7 RP11-192H23.4 RP11-114M1.3 TRIM80P AMDHD1 RP11-114H7.2 MTATP6P4 OR8B8 MEP1A PKD1L2 KNCN GOLGA2P6 IRX1P1 MTND4P22 DSG4 GPR139 SALL1P1 CTD-2571E19.3
PPP1R10P1 HOXB1 AGPAT1 HYPK AC079325.5 AP006294.2 C10orf120 CTD-3187F8.12 CYB5AP4 GLT6D1 KRTAP19-4 NMNAT1P2 NMS OPN1MW3 OR4K6P OR56A3 OR7A10 PRSS38 RARRES2P3 RP11-112L18.1 RP11-447E20.1 RP11-53M11.5 RP11-548K12.9 SLC2AXP1 SPINT3
TBPL2 MTCO1P42 GPATCH11P1 CDCA4P2 CRYGFP CTC-311G1.1 CTC-518B2.8 CTD-2195M18.2 DNM1P49 EIF4A3P1 GNL2P1 HMGB1P38 HSFY1P1 IGHV3-29 OR2G6 OR3A5P OR4C5 OR4C50P OR51A5P OR51N1P OR52M1 OR52Z1 OR5BC1P OR5D15P OR6Q1
RP11-25D10.1 RP11-344A7.1 RP11-345K9.3 RP11-361A21.3 RP11-87O11.1 RP4-604G5.3 S100A12 SLITRK2 VN1R10P VN1R33P VN1R66P ZFRP1 FAM90A21P DRD5P2 LILRA4 TRPV3 GABRB3 RPS2P24 GPR37L1 REG3G ROM1 OR7E33P OR4M1 RPL21P40 RP11-537H15.4
HDC MAP2K7 SLC22A20P MOGAT2 SEMA4D GAPDHP47 RP11-478B9.3 ASTN1 OR7D4 DAPK2 AC073869.2 RP11-536C10.13 ZNF385A BRINP2 S1PR3 COL11A2P1 GRTP1 APCDD1 CICP26 CTD-2509G16.3 KRTAP5-3 SLC22A7 OR1L4 OR2T3 SLC4A1APP2
TAS1R2 SLC22A8 OR7E4P NACAP5 RP11-795A2.2 RASL11B AC005033.6 PPP1R26P4 GALNT15 CCND3P2 EQTN FAM166AP3 OR11H3P OR56A1 PRAMEF22 SRD5A1P1 DMRTC1B REXO1L2P OR2AT1P DMRTC1 CHRDL1 KRT8P10 TCF21 FOXO4 ZSCAN22
SORBS1 BHLHE22 OR2AT4 KRTAP11-1 MC3R SLC17A3 ASB10 RIPOR3 PDK4 AC127383.1 GJA10 CTD-2526A2.6 CTBP2P3 TMEM91 RGMA CMTM5 RP11-561N12.2 BAX ABCB10P1 PRAMEF15 RP11-384D10.1 SIGLEC5 TRIM15 AC003045.1 AC005040.3
AC005477.1 AC008132.14 AC009947.5 AC010492.5 AC114812.5 AC136896.2 ADAD1P2 AP000648.3 BMP6P1 BOD1P2 BPY2 BPY2B BPY2C CA5AP1 CD1E CDY18P CHCHD2P4 CRIP1P2 CRYGA CT47B1 CTB-14A14.1 CTB-1I21.2 CTB-47B8.4 CTC-369M3.1 CTC-523E23.9
CUX2P1 DPPA2P2 FAM166AP2 FDPSP6 FRG2JP GTF3AP6 HELT HMGN2P26 HPRT1P3 IFNA12P IGHV3OR16-16 IGHV5-78 IGHVII-30-1 IGKV1-13 IGKV2D-10 IGLJCOR18 IGLV10-54 KRT19P3 KRTAP10-11 KRTAP13-5P KRTAP4-3 KRTAP9-4 LACRT LGALS9DP LL22NC03-23C6.12
